focal segmental glomerulosclerosis 9
Rattus norvegicus, Rat Genome Database disease ontology annotations

A focal segmental glomerulosclerosis that has material basis in an autosomal recessive mutation of the CRB2 gene on chromosome 9q33.3.

Identifier: DOID:0111134
Synonyms: FSGS9
Parent terms: is a autosomal recessive disease; is a focal segmental glomerulosclerosis
Evidence codes: ISO sequence orthology

Genes annotated directly (2):
- Crb2 (crumbs cell polarity complex component 2): ISO from OMIM; ISO from ClinVar PMID:15851977
- Ddx41 (DEAD-box helicase 41): ISO from ClinVar PMID:25741868
